microRNA set: Eukaryotic Translation Termination
Species: Homo sapiens
Database: miEAA, miRPathDB Reactome mature

microRNAs (32):
- hsa-miR-494-5p
- hsa-miR-4477a
- hsa-miR-31-5p
- hsa-let-7a-5p
- hsa-miR-193b-3p
- hsa-miR-1260b
- hsa-miR-1250-5p
- hsa-miR-615-3p
- hsa-miR-186-5p
- hsa-miR-331-3p
- hsa-miR-4464
- hsa-miR-652-3p
- hsa-miR-1180-3p
- hsa-miR-410-5p
- hsa-miR-744-5p
- hsa-miR-16-5p
- hsa-miR-22-3p
- hsa-miR-6828-3p
- hsa-miR-766-3p
- hsa-miR-4748
- hsa-miR-484
- hsa-miR-100-5p
- hsa-miR-18a-3p
- hsa-miR-1296-5p
- hsa-miR-323b-5p
- hsa-miR-125b-5p
- hsa-miR-423-3p
- hsa-miR-99a-5p
- hsa-miR-6717-5p
- hsa-miR-324-3p
- hsa-miR-92a-3p
- hsa-miR-4433a-5p
